Factor: Rtf1 (RTF1, Paf1/RNA polymerase II complex component)
Species: Mus musculus
Database: ChIP-Atlas target genes
Method: ChIP-seq peaks within 1 kb of the transcription start site, averaged over public experiments; at most 1,000 genes are listed

Genes ranked by mean peak score (72):
- Sspn (sarcospan)
- Asmt (acetylserotonin O-methyltransferase)
- Oasl1 (2'-5' oligoadenylate synthetase-like 1)
- Stx16 (syntaxin 16)
- H2bc6 (H2B clustered histone 6)
- H1f4 (H1.4 linker histone, cluster member)
- H3c15 (H3 clustered histone 15)
- H3c14 (H3 clustered histone 14)
- H2ac19 (H2A clustered histone 19)
- H2ac18 (H2A clustered histone 18)
- H4f16
- H1f3 (H1.3 linker histone, cluster member)
- H1f2 (H1.2 linker histone, cluster member)
- H2bc1 (H2B clustered histone 1)
- H2ac1 (H2A clustered histone 1)
- H3c6 (H3 clustered histone 6)
- Mtrnr2l7 (mt-Rnr2 like 7)
- H4c11 (H4 clustered histone 11)
- H2bc8 (H2B clustered histone 8)
- H2ac8 (H2A clustered histone 8)
- Egr1 (early growth response 1)
- Klf7 (Kruppel-like transcription factor 7 (ubiquitous))
- H3c3 (H3 clustered histone 3)
- H3c13 (H3 clustered histone 13)
- H2bc18 (H2B clustered histone 18)
- H3c7 (H3 clustered histone 7)
- Kmt5b (lysine methyltransferase 5B)
- H2bc21 (H2B clustered histone 21)
- H2ac21 (H2A clustered histone 21)
- H2ac20 (H2A clustered histone 20)
- H2bc9 (H2B clustered histone 9)
- Lgals3 (lectin, galactose binding, soluble 3)
- Hspb1 (heat shock protein family B (small) member 1)
- H2ac25 (H2A clustered histone 25)
- H3c2 (H3 clustered histone 2)
- Ier2 (immediate early response 2)
- Tlx2 (T cell leukemia, homeobox 2)
- Anxa1 (annexin A1)
- Rhob (ras homolog family member B)
- S100a10 (S100 calcium binding protein A10 (calpactin))
- Knl1 (kinetochore scaffold 1)
- H3c10 (H3 clustered histone 10)
- H2bc13 (H2B clustered histone 13)
- H2ac13 (H2A clustered histone 13)
- Polg (polymerase (DNA directed), gamma)
- H2ax (H2A.X variant histone)
- H2bc12 (H2B clustered histone 12)
- H2ac12 (H2A clustered histone 12)
- Ccn1 (cellular communication network factor 1)
- H2bc3 (H2B clustered histone 3)
- H2bc14 (H2B clustered histone 14)
- H4c3 (H4 clustered histone 3)
- Actb (actin, beta)
- H2bc24 (H2B clustered histone 24)
- H2bc23 (H2B clustered histone 23)
- H2ac24 (H2A clustered histone 24)
- H2ac23 (H2A clustered histone 23)
- H4c1 (H4 clustered histone 1)
- H3c1 (H3 clustered histone 1)
- Ttn (titin)
- Cited2 (Cbp/p300-interacting transactivator, with Glu/Asp-rich carboxy-terminal domain, 2)
- H2bc4 (H2B clustered histone 4)
- H2ac6 (H2A clustered histone 6)
- Rpl5 (ribosomal protein L5)
- Vim (vimentin)
- H3f3b (H3.3 histone B)
- H2ac4 (H2A clustered histone 4)
- H4c17 (H4 clustered histone 17)
- Agbl5 (ATP/GTP binding protein-like 5)
- H4c8 (H4 clustered histone 8)
- Cstf2t (cleavage stimulation factor, 3' pre-RNA subunit 2, tau)
- Eef1a1 (eukaryotic translation elongation factor 1 alpha 1)
